Organism: Homo sapiens
Source: DrugCentral

Targets (30):
- GRIN1 (glutamate ionotropic receptor NMDA type subunit 1): pKi 5.22; ion channel
- SCN9A (sodium voltage-gated channel alpha subunit 9): blocker; mechanism of action; pIC50 4.764; ion channel
- GRIN3B (glutamate ionotropic receptor NMDA type subunit 3B): pKi 5.22; ion channel
- SCN10A (sodium voltage-gated channel alpha subunit 10): blocker; mechanism of action; pIC50 5.201; ion channel
- ADRA2A (adrenoceptor alpha 2A): pKi 6.092; gpcr
- KCNH2 (potassium voltage-gated channel subfamily H member 2): pIC50 5.174; ion channel
- SCN1A (sodium voltage-gated channel alpha subunit 1): blocker; mechanism of action; pIC50 4.889; ion channel
- ADRA2B (adrenoceptor alpha 2B): pKi 6.063; gpcr
- SLC6A2 (solute carrier family 6 member 2): inhibitor; pKi 5.578; transporter
- HTR2B (5-hydroxytryptamine receptor 2B): pKi 5.666; gpcr
- SCN4A (sodium voltage-gated channel alpha subunit 4): blocker; mechanism of action; pKi 5.658; ion channel
- CHRM5 (cholinergic receptor muscarinic 5): pKi 7.699; gpcr
- HRH1 (histamine receptor H1): antagonist; mechanism of action; pKi 7.959; gpcr
- SCN5A (sodium voltage-gated channel alpha subunit 5): blocker; mechanism of action; pIC50 4.886; ion channel
- HTR6 (5-hydroxytryptamine receptor 6): pKi 6.283; gpcr
- HTR2A (5-hydroxytryptamine receptor 2A): pKi 6.903; gpcr
- GRIN2A (glutamate ionotropic receptor NMDA type subunit 2A): pKi 5.22; ion channel
- CHRM3 (cholinergic receptor muscarinic 3): pKi 7.432; gpcr
- CHRM2 (cholinergic receptor muscarinic 2): pKi 6.873; gpcr
- GRIN3A (glutamate ionotropic receptor NMDA type subunit 3A): pKi 5.22; ion channel
- GRIN2B (glutamate ionotropic receptor NMDA type subunit 2B): pKi 5.22; ion channel
- SLC22A1 (solute carrier family 22 member 1): pIC50 4.9; transporter
- GRIN2C (glutamate ionotropic receptor NMDA type subunit 2C): pKi 5.22; ion channel
- GRIN2D (glutamate ionotropic receptor NMDA type subunit 2D): pKi 5.22; ion channel
- HTR2C (5-hydroxytryptamine receptor 2C): pKi 6.553; gpcr
- CHRM1 (cholinergic receptor muscarinic 1): pKi 7.39; gpcr
- CYP2D6 (cytochrome P450 family 2 subfamily D member 6 (gene/pseudogene)): pIC50 6.398; enzyme
- SLC6A4 (solute carrier family 6 member 4): pKi 6.614; transporter
- HRH2 (histamine receptor H2): pKi 5.165; gpcr
- CHRM4 (cholinergic receptor muscarinic 4): pKi 7.77; gpcr

Compound: orphenadrine
